muscle cell of abdominal 3 lateral longitudinal muscle 1
Drosophila melanogaster, FlyBase phenotype annotations (phenotypic class, or the anatomical structure affected)

Any muscle cell (FBbt:00005074) that is part of some abdominal 3 lateral longitudinal muscle 1 (FBbt:00058569).

Identifier: FBbt:00000755
Synonyms: A3 LL1 cell
Parent terms: is a muscle cell of A1-7 lateral longitudinal muscle 1; is a abdominal 3 longitudinal muscle cell; part of abdominal 3 lateral longitudinal muscle 1

Genes whose perturbation gives this phenotype (7):
- Egfr (Epidermal growth factor receptor): Egfr<f1> PMID:9570772
- if (inflated): if<B4> PMID:8026331
- insc (inscuteable): insc<3> PMID:9347916
- mys (myospheroid): mys<11> PMID:8026331
- numb (numb): numb<1> PMID:9428422
- rho (rhomboid): rho<5> PMID:2110920
- vn (vein): vn<L6> (precursor) PMID:10349622
